ZBTB4 (zinc finger and BTB domain containing 4)
Homo sapiens, ChEA3 tissue library, colon

Content: genes co-expressed with the factor in samples of this tissue

Co-expressed genes (300):
SPART, IRAG1, ZNF362, TSPYL5, TGFB1I1, RBMS1, RUSC2, FNBP1, RBPMS, SGCE, JAZF1, TCEAL3, ATP2B4, EMILIN1, MSRB3, TIMP2, LIMS2, SMTN, EVC, ACTA2, ZEB1, AOC3, ARMCX1, HSPB8, FGFR1,
PLPP7, CCDC92, DTX3, PBXIP1, TLN1, CD99L2, NEXN, CBX7, CCDC69, MYL9, PEA15, MPDZ, TNS2, PDLIM7, MYOCD, ILK, CRTAP, GYG1, JCAD, CLIP3, TPM2, EHD2, ADGRA2, NPTX1, KANK2,
EID1, PIP5K1C, CALCOCO1, SHISAL1, KRABD3, SDC2, MXRA7, TMOD1, ITPKB, DMPK, SRF, RBPMS2, TAGLN, FERMT2, NFATC4, RIPOR1, DPT, MYADM, SDC3, CSRP1, SSC5D, PLEKHO1, ZCCHC24, PARVA, LHFPL6,
SYDE1, MICU3, AKT3, CLIC4, SLC12A4, MRGPRF, NFIX, ZBTB47, ZNF853, GNAO1, PCDHGB7, ACTG2, TMEM35A, DNAAF9, GPRASP1, PALM2AKAP2, MGP, KLHDC8B, COL6A2, EFEMP2, DCHS1, NXPH3, CNRIP1, COL6A1, PBX3,
POPDC2, ARHGEF17, HAND2, LAYN, JAM3, ARMCX2, RAB9B, TFE3, FHL1, IGFBP4, PCDHGC3, WWC3, PDLIM3, WWTR1, GUCY1B1, CAP2, PDLIM4, PRIMA1, TMEM109, ZFP36L1, NDN, DDR2, PXDC1, LAMB2, TCEAL2,
HDAC7, RTL8B, DPYSL3, ANXA6, TCEAL4, PLXNB3, FLNC, ATP1A2, APBB1, SLC39A13, NR3C1, DUSP22, VEGFB, SRPX, RIMKLB, MEIS1, DENND5A, DLGAP4, KLF7, PGM5, QKI, MSN, ZYX, TRIM8, SNRPN,
DEGS1, IQSEC1, FYCO1, KCNMA1, AEBP1, ADARB1, SPARCL1, CSGALNACT2, RNF38, PALLD, SPEG, MYH11, CRELD1, PNMA8B, CAVIN2, CLMP, TSPAN2, CNN1, FXYD6, FAM50B, CNTNAP1, SH3BGRL, SAMD4A, BMERB1, CACNA2D1,
GUCY1A1, PDZRN4, FSTL1, FILIP1L, CASQ2, FLNA, TSHZ3, DLC1, RECK, TNS1, PACS1, DIXDC1, LDB1, FIBIN, HLX, NIBAN1, CHRM2, PTPRM, ST3GAL3, FBXL7, ARHGAP1, MAB21L2, SORBS2, OLFML2A, HEG1,
STOM, TIMP3, TNFSF12, KLF11, PRELP, LAMC1, GLRB, MRC2, COPZ2, CFL2, RP11-686D22.3, SH3RF3, STON1, CLIP4, RFTN1, PLN, HTRA1, ZNF25, ITGA1, NRP2, PEG3, EHD3, ANK2, FOXJ2, CPED1,
NFIC, ACTN1, ZNF354C, MDFIC, PKD2, CALD1, TMEM204, B3GNT9, CDIPT, LAMA4, MITF, MRAS, ATP8B2, PNRC1, TPM1, DKK3, ITPR1, LTBP1, FNDC1, PHF21A, ZSCAN18, NKX2-3, PPP1R18, MASP1, FCHSD2,
CPXM2, PCDHGA7, SGCB, PHF1, DNAJB5, FOXF2, MAP3K3, DCN, PCDHB15, MYLK, SMYD1, CAVIN1, PODN, PDZRN3, ADCY5, IGFBP7, PHC1, GNAI2, FLI1, CSF1, MAP4, CAB39L, ACVR1, BOC, SORBS1,
CDC42EP3, ISLR, ASB2, CCN1, TGFBR2, PCDHGA4, STARD13, IFFO1, MYO5A, ARHGEF6, ATP10A, RHOQ, CACNA1H, TACC1, CAV1, RASSF8, CMTM3, FMNL3, S1PR1, RP11-281O15.7, TMEM47, VCL, GFRA1, PTGS1, RNF150
